GO term: retinyl-palmitate esterase activity
Species: Xenopus tropicalis
Database: Gene Ontology annotations
Description: Catalysis of the reaction: retinyl palmitate + H2O = retinol + palmitate + H+.
Identifier: GO:0050253
Parent terms: is a carboxylic ester hydrolase activity
Aspect: molecular function
Evidence codes: IBA biological aspect of ancestor; IEA electronic annotation

Genes annotated directly (1):
- pnpla4 (patatin like phospholipase domain containing 4): enables, IEA

Genes annotated directly: enables, IBA (4):
- cel.2 (carboxyl ester lipase, gene 2)
- LOC100492667 (phospholipase B1, membrane-associated)
- plb1 (phospholipase B1)
- cel (carboxyl ester lipase, gene 1)
